GO term: protein binding (part 19 of 22)
Species: Mus musculus
Database: Gene Ontology annotations
Description: Binding to a protein.
Identifier: GO:0005515
Synonyms: protein amino acid binding
Parent terms: is a binding
Child terms with annotated genes: SNARE binding (113); opsonin binding (22); complement binding (26); farnesylated protein binding (1); G-protein alpha-subunit binding (43); fibronectin binding (40); p53 binding (76); opsin binding (5); dystroglycan binding (14); signaling receptor binding (1476); calmodulin binding (125); lamin binding (18); profilin binding (12); beta-catenin binding (115); cytoskeletal protein binding (1001); transcription factor binding (654); Wnt-protein binding (30); growth factor binding (144); enzyme binding (2388); protein domain specific binding (804); cytokine binding (146); clathrin binding (51); cyclin binding (35); hemoglobin binding (10); GTP-dependent protein binding (27); beta-2-microglobulin binding (26); kininogen binding (4); heat shock protein binding (155); translation initiation factor binding (38); G-protein beta-subunit binding (26); G-protein gamma-subunit binding (3); haptoglobin binding (4); ubiquitin-like protein binding (115); copper-dependent protein binding (3); GTPase activating protein binding (21); apolipoprotein binding (18); very-low-density lipoprotein particle binding (5); inhibin binding (5); nodal binding (5); co-receptor binding (12); histone binding (163); identical protein binding (2563); X11-like protein binding (1); ATP-dependent protein binding (12); laminin binding (32); proteoglycan binding (53); angiostatin binding (4); phosphatidylinositol 3-kinase binding (43); insulin binding (5); insulin receptor substrate binding (15); transmembrane transporter binding (179); S100 protein binding (14); bone sialoprotein binding (1); alpha-catenin binding (12); gamma-catenin binding (14); dynein light chain binding (12); dynein heavy chain binding (15); dynein intermediate chain binding (40); TRAIL binding (3); SMAD binding (87)
Aspect: molecular function
Further genes annotated only to more specific terms: 3836
Evidence codes: IDA direct assay; IGI genetic interaction; IMP mutant phenotype; IPI physical interaction; ISS sequence or structural similarity

Genes annotated directly, continued:
- Sox13: enables, IPI with Tcf7 PMID:17218525; IPI with Hhex PMID:20028982
- Sox14: enables, IPI with Pou5f1 (has input Pou5f1) PMID:22344693
- Sox15: enables, IPI with Pou5f1 (has input Pou5f1) PMID:15863505; IPI with Hand1 (has input Hand1) PMID:16759287; IPI with Fhl3 PMID:17363903; IPI with Pou5f1 (has input Pou5f1) PMID:22344693
- Sox17: enables, IPI with UniProtKB:P15884 PMID:17875931; IPI with UniProtKB:P26233 PMID:17875931; IPI with UniProtKB:Q01978 PMID:17875931; IPI with Lef1 PMID:20802155; 2 more
- Sox18: enables, IPI with Mef2c PMID:11554755; IPI with Pou5f1 (has input Pou5f1) PMID:22344693
- Sox2: enables, IPI with Ctnnb1 (has input Ctnnb1) PMID:15781477; IPI with Pou5f1 (has input Pou5f1) PMID:15863505; IPI with Pou5f1 (has input Pou5f1) PMID:17507372; IPI with Sin3a PMID:19139101; 22 more
- Sox4: enables, IPI with UniProtKB:P15884 PMID:17875931; IPI with Pou5f1 (has input Pou5f1) PMID:22344693
- Sox5 (SRY (sex determining region Y)-box 5): enables, IPI with Sox6 (has input Sox6) PMID:17084361; IPI with Pou5f1 (has input Pou5f1) PMID:22344693; IPI with Sox6 (has input Sox6) PMID:9755172
- Sox6: enables, IPI with Cenpk (has input Cenpk) PMID:10996314; IPI with Dazap2 (has input Dazap2) PMID:14530442; IPI with Sox5 (has input Sox5) PMID:17084361; IPI with UniProtKB:P35222 PMID:26893351; 2 more
- Sox8: enables, IPI with Nr5a1 (has input Nr5a1) PMID:12732652; IPI with Pou5f1 (has input Pou5f1) PMID:22344693
- Sox9: enables, IPI with Maf (has input Maf) PMID:12381733; IPI with Nr5a1 (has input Nr5a1) PMID:12732652; IPI with Btrc (has input Btrc) PMID:19047045; IPI with Gsk3b (has input Gsk3b) PMID:19047045; 4 more
- Sp1: contributes to, IPI with Msx1 PMID:10215616; IPI with Msx3 PMID:10215616 | enables, IPI with Purb (has input Purb) PMID:15282343; IPI with Pura (has input Pura) PMID:15282343; IPI with Msx3 (has input Msx3) PMID:1909605; IPI with Rnf112 PMID:27918959
- Sp100: enables, IPI with UniProtKB:P45973 PMID:9636146
- Sp3: enables, IPI with Mecp2 PMID:20385708
- Sp7: enables, IPI with UniProtKB:Q9H6W3 PMID:19927124; IPI with Riox1 PMID:19927124
- Spaca1: enables, IPI with Cfap65 PMID:34231842; IPI with Ccin PMID:35793634; IPI with Cylc1 PMID:38573307; IPI with Ccdc28a PMID:38597936; 1 more
- Spaca3: enables, IPI with Astl PMID:22206759
- Spag16: enables, IPI with Spag6l (has input Spag6l) PMID:12391165; IPI with Stk36 PMID:19305393; IPI with Cfap65 PMID:39853433; IPI with Meig1 (has input Meig1) PMID:15328412
- Spag17: enables, IPI with Spag6l (occurs in cytoplasmic microtubule) PMID:15827353
- Spag6l: enables, IPI with Spag16 (has input Spag16) PMID:12391165; IPI with Spag17 (occurs in cytoplasmic microtubule) PMID:15827353; IPI with Slc26a5 (occurs in cochlea; has input Slc26a5) PMID:25748314; IPI with Cops5 (has input Cops5) PMID:31146259; 9 more
- Spag8: enables, IPI with Fhl5 (has input Fhl5) PMID:20488182; IPI with Fhl5 PMID:20488182
- Spag9: enables, IPI with UniProtKB:P01106 PMID:12391307; IPI with UniProtKB:P61244 PMID:12391307; IPI with Map3k5 (has input Map3k5) PMID:15767678; IPI with UniProtKB:Q5S007 PMID:20173330; 2 more
- Sparc: enables, IPI with Il31 (has input Il31) PMID:21182835
- Spart: enables, IPI with UniProtKB:O08623 PMID:21707618
- Spata1: enables, IPI with Ift20 PMID:31816150
- Spata20: enables, IPI with Rabl2 (occurs in testis; has input Rabl2) PMID:23055941
- Spata22: enables, IPI with Meiob PMID:24240703; IPI with Brca2 PMID:32345962; IPI with Brme1 PMID:32345962; IPI with Meiob PMID:33166385
- Spata24 (spermatogenesis associated 24): enables, IPI with Cbx3 (occurs in spermatocyte; has input Cbx3) PMID:18418073; IPI with Tbpl1 (occurs in spermatocyte; has input Tbpl1) PMID:18418073; IPI with Cbx5 (occurs in spermatocyte; has input Cbx5) PMID:18418073
- Spata33: enables, IPI with Vdac2 PMID:33087875; IPI with UniProtKB:Q676U5 PMID:33087875; IPI with Atg16l1 PMID:33087875; IPI with Ppp3cc (has input Ppp3cc) PMID:34446558; 2 more
- Spata4: enables, IPI with Trappc2 PMID:21827752; IPI with Cfap65 PMID:39853433
- Spata46: enables, IPI with Ccin PMID:35793634
- Spata7: enables, IPI with Rpgr (occurs in retina) PMID:29899041; IPI with Nphp1 (occurs in retina) PMID:29899041; IPI with Rpgrip1 (occurs in retina) PMID:29899041; IPI with Nphp4 (occurs in retina) PMID:29899041; 1 more
- Spatc1 (spermatogenesis and centriole associated 1): enables, IPI with Cdc20 (has input Cdc20) PMID:15280373
- Spef2 (sperm flagellar 2): enables, IPI with Ift20 (has input Ift20) PMID:19889948; IPI with UniProtKB:G3UZ78 PMID:36995441
- Spen: enables, IPI with Msx2 (has input Msx2) PMID:10451362; IPI with PR:Q03172 (has input PR:Q03172) PMID:15778499; IPI with Ncor2 (has input Ncor2) PMID:15778499
- Spesp1: enables, IPI with Rabl2 (occurs in testis; has input Rabl2) PMID:23055941
- Spg11: enables, IPI with Ubr4 PMID:37871017
- Spg7: enables, IPI with Afg3l2, Afg3l1 PMID:19656850
- Sphk2: enables, IPI with Fyn PMID:16316995; IPI with Phb2 PMID:20959514
- Spi1: enables, IPI with PR:Q8BZ21 (has input PR:Q8BZ21) PMID:16702405; IPI with Gfi1 PMID:17197705; IPI with UniProtKB:Q99684 PMID:17197705; IPI with Id2 (has input Id2) PMID:18523151; 2 more
- Spink2: enables, IPI with Spag6l (has input Spag6l) PMID:31146259
- Spmap2: enables, IPI with Cct5 (has input Cct5) PMID:10747865; IPI with Cct5 PMID:10747865
- Spn: enables, IPI with Siglec1 (has input Siglec1) PMID:11238599; IPI with Rdx (has input Rdx) PMID:12068294; IPI with Hipk2 (has input Hipk2) PMID:20360400; IPI with Ezr PMID:21289089
- Spo11 (SPO11 initiator of meiotic double stranded breaks): enables, IPI with UniProtKB:J3QMY9 PMID:26917764
- Spocd1: enables, IPI with Spocd1 PMID:32674113; IPI with Dnmt3a PMID:32674113; IPI with Dnmt3c PMID:32674113; IPI with Piwil4 PMID:32674113; 2 more
- Spon1: enables, IPI with App (has input App) PMID:16227578
- Spon2: enables, IPI with Lta (has input Lta) PMID:14691481
- Spop: enables, IPI with Pdx1 (has input Pdx1) PMID:15121856; IPI with Pdx1 PMID:17126328; IPI with UniProtKB:P10071 PMID:19955409; IPI with Gli2 PMID:19955409
- Sppl2c: enables, IPI with Frey1 (occurs in endoplasmic reticulum membrane; occurs in spermatid) PMID:35960805
- Sppl3: enables, IPI with UniProtKB:Q13586 PMID:25384971
- Spred1: enables, IPI with Kit (has input Kit) PMID:12646235; IPI with UniProtKB:Q63572 PMID:17974561
- Spred2: enables, IPI with Kit (has input Kit) PMID:12646235; IPI with UniProtKB:Q63572 PMID:17974561; IPI with UniProtKB:Q14596 PMID:19822672
- Sprr3: enables, IPI with UniProtKB:P08587 PMID:10510474; IPI with UniProtKB:P22735 PMID:10510474
- Spry1: enables, IPI with Spry3 (has input Spry3) PMID:16339969; IPI with Grb2 (has input Grb2) PMID:16339969; IPI with Spry2 (has input Spry2) PMID:16339969; IPI with Spry1 (has input Spry1) PMID:16339969; 4 more
- Spry2: enables, IPI with Grb2 (has input Grb2) PMID:11585837; IPI with Spry3 (has input Spry3) PMID:16339969; IPI with Spry2 (has input Spry2) PMID:16339969; IPI with Spry1 (has input Spry1) PMID:16339969; 3 more
- Spry3: enables, IPI with Spry3 (has input Spry3) PMID:16339969; IPI with Spry2 (has input Spry2) PMID:16339969; IPI with Spry1 (has input Spry1) PMID:16339969; IPI with Spry4 (has input Spry4) PMID:16339969; 1 more
- Spry4: enables, IPI with Spry3 (has input Spry3) PMID:16339969; IPI with Sos1 (has input Sos1) PMID:16339969; IPI with Spry2 (has input Spry2) PMID:16339969; IPI with Spry1 (has input Spry1) PMID:16339969; 3 more
- Spsb1: enables, IPI with UniProtKB:Q96IZ0 PMID:16369487; IPI with UniProtKB:Q96IZ0 PMID:20561531; IPI with Nos2 PMID:20603330
- Spsb2: enables, IPI with UniProtKB:Q96IZ0 PMID:16369487; IPI with UniProtKB:Q96IZ0 PMID:20561531; IPI with Nos2 PMID:20603330
- Spsb4: enables, IPI with UniProtKB:Q96IZ0 PMID:16369487; IPI with UniProtKB:Q96IZ0 PMID:20561531; IPI with Nos2 PMID:20603330
- Spta1: enables, IPI with Sptb (has input Sptb) PMID:20585040
- Sptan1: enables, IPI with Trpc4 (has input Trpc4) PMID:18796539; IPI with Dnm1 (occurs in retina; has input Dnm1) PMID:23746204; IPI with Ppp1r13l PMID:37284462
- Sptb: enables, IPI with Spta1 (has input Spta1) PMID:20585040
- Sptbn1: enables, IPI with UniProtKB:Q96A23 PMID:12522145; IPI with Smad4 (has input Smad4) PMID:12543979; IPI with Smad3 (has input Smad3) PMID:12543979; IPI with Ank2 (has input Ank2) PMID:15262991
- Sptbn4: enables, IPI with Ank3 (occurs in heart; has input Ank3) PMID:20877009; IPI with Camk2d (occurs in heart) PMID:20877009; IPI with Ank3 PMID:24445605; IPI with Kcnk2 PMID:24445605; 3 more
- Sptbn5 (spectrin beta, non-erythrocytic 5): enables, IPI with Epb41l2 (occurs in organ of Corti; has input Epb41l2) PMID:18796539; IPI with Epb41 (has input Epb41) PMID:18796539; IPI with Slc26a5 (occurs in organ of Corti; has input Slc26a5) PMID:18796539
- Sptlc1: enables, IPI with Abca1 (has input Abca1) PMID:18484747; IPI with Rtn4 PMID:26301690
- Sqstm1: enables, IPI with Map2k5 PMID:15102471; IPI with Zfp110 PMID:16252010; IPI with Ulk1 (has input Ulk1) PMID:17389358; IPI with Ntrk1 (has input Ntrk1) PMID:17389358; 11 more
- Src: enables, IPI with UniProtKB:Q8T4F7 PMID:10220404; IPI with Egfr (has input Egfr) PMID:11274221; IPI with Ptk2b (has input Ptk2b) PMID:11274221; IPI with Grid2ip (has input Grid2ip) PMID:11826110; 25 more
- Srcin1: enables, IPI with UniProtKB:P56945 PMID:14657239; IPI with Bcar1 PMID:14657239; IPI with UniProtKB:P00523 PMID:17525734; IPI with UniProtKB:O60504-2 PMID:18662323; 3 more
- Srebf1: enables, IPI with Twist2 (has input Twist2) PMID:14654692; IPI with Smarcc1 (has input Smarcc1) PMID:17074803; IPI with Smarca4 (has input Smarca4) PMID:17074803; IPI with Smarca2 (has input Smarca2) PMID:17074803; 5 more
- Srebf2: enables, IPI with Srf PMID:15102471
- Srf: enables, IPI with Barx2 (has input Barx2) PMID:11278942; IPI with Mrtfb PMID:12397177; IPI with Mrtfa PMID:12732141; IPI with Srebf2 PMID:15102471; 12 more
- Srfbp1: enables, IPI with Hesx1 (has input Hesx1) PMID:17931718
- Srgap1: enables, IPI with UniProtKB:O55005 PMID:11672528
- Srgap3: enables, IPI with UniProtKB:O55005 PMID:11672528
- Srgn: enables, IPI with Cd44 PMID:7535771
- Sri: enables, IPI with Anxa7 (has input Anxa7) PMID:14644162; IPI with Psen2 (has input Psen2) PMID:16204356
- Srpk1: enables, IPI with UniProtKB:Q07955 PMID:10196197
- Srpk2: enables, IPI with UniProtKB:Q07955 PMID:10196197
- Srpx: enables, IPI with Rab21 (has input Rab21) PMID:19368996; IPI with Rab24 (has input Rab24) PMID:19368996; IPI with Rab17 (has input Rab17) PMID:19368996; IPI with Rab7 (has input Rab7) PMID:19368996
- Srr: enables, IPI with Srr (has input Srr) PMID:12021263
- Srrt: enables, IPI with Ncbp1 PMID:19632182; IPI with Drosha PMID:19632182
- Srsf1: enables, IPI with Tial1 PMID:20477871; IPI with Traf5 (part of mRNA stabilization; part of interleukin-17-mediated signaling pathway) PMID:21822258; IPI with Traf5 PMID:21822258; IPI with Traf3ip2 (part of mRNA stabilization; part of interleukin-17-mediated signaling pathway) PMID:21822258; 6 more
- Srsf2: enables, IPI with Polr2a PMID:18641664; IPI with Cdk9 PMID:18641664; IPI with Dyrk1a (has input Dyrk1a) PMID:21470964; IPI with Brdt PMID:22570411; 4 more
- Srsf3: enables, IPI with Ythdc1 PMID:29799838; IPI with Fbxo24 PMID:38470475
- Srsf5: enables, IPI with Phf5a PMID:18758164
- Srsf6: enables, IPI with UniProtKB:O41974 PMID:26581985
- Srsf7 (serine and arginine-rich splicing factor 7): enables, IPI with UniProtKB:Q6PFR5 PMID:16249178; IPI with UniProtKB:O41974 PMID:26581985; IPI with Ythdc1 PMID:29799838; IPI with Pcbp2 (has input Pcbp2) PMID:8871564
- Srsf9: enables, IPI with Fbxo24 PMID:38470475
- Sry: enables, IPI with Nherf2 (has input Nherf2) PMID:10410901; IPI with Zfp748 (has input Zfp748) PMID:15469996; IPI with UniProtKB:Q15599 PMID:16166090; IPI with Zfp748 (has input Zfp748) PMID:19850934; 1 more
- Ssbp2: enables, IPI with Fkbp10 (has input Fkbp10) PMID:11591653; IPI with Lhx9 (has input Lhx9) PMID:11591653; IPI with Lhx9 PMID:11591653; IPI with Tnfaip3 PMID:20211142; 1 more
- Ssbp3: enables, IPI with Lmo4 (has input Lmo4) PMID:19323994; IPI with Ldb1 (has input Ldb1) PMID:19323994; IPI with Lhx1 (has input Lhx1) PMID:26494787
- Ssc5d: enables, IPI with Lgals1 (has input Lgals1) PMID:21217009
- Sstr1: enables, IPI with Dlg4 PMID:17950729
- Sstr4: enables, IPI with Dlg4 PMID:17950729
- Sstr5: enables, IPI with Zdhhc5 (has input Zdhhc5) PMID:21820437
- Ssu72: enables, IPI with Zap70 PMID:34452999
- Ssx2ip: enables, IPI with Afdn (has input Afdn) PMID:12446711; IPI with UniProtKB:O35889 PMID:12446711; IPI with UniProtKB:P12814 PMID:12446711; IPI with Vav2 (has input Vav2) PMID:22027834; 3 more
- St8sia2: enables, IPI with UniProtKB:Q9BY67 PMID:20479255
- Stac2: enables, IPI with Tnfrsf11a, Tec, Btk PMID:29348675
- Stag3: enables, IPI with Terb1 PMID:24413433
- Stam: enables, IPI with Usp8 (has input Usp8) PMID:10982817
- Stam2: enables, IPI with Usp8 (has input Usp8) PMID:10982817; IPI with UniProtKB:Q9UMX0 PMID:16159959
- Stap1: enables, IPI with Kit (has input Kit) PMID:10679268; IPI with Tec (has input Tec) PMID:11716489
- Stap2: enables, IPI with Csf1r (has input Csf1r) PMID:12540842
- Stard13: enables, IPI with UniProtKB:Q96QB1 PMID:32203420
- Stat1: enables, IPI with Stat4 PMID:22306691; IPI with Usf1 (occurs in nucleus) PMID:23749757; IPI with Usf2 (occurs in nucleus) PMID:23749757; IPI with Ptpn6 PMID:24360797
- Stat2: enables, IPI with Arl2bp PMID:18234692
- Stat3: enables, IPI with Elp2 (has input Elp2) PMID:10954736; IPI with UniProtKB:P40189 PMID:10982829; IPI with Pecam1 (has input Pecam1) PMID:11254359; IPI with Zfp467 (has input Zfp467) PMID:12426389; 34 more
- Stat4: enables, IPI with Arl2bp PMID:18234692; IPI with UniProtKB:P42225 PMID:22306691
- Stat5a: enables, IPI with Pecam1 (has input Pecam1) PMID:11254359; IPI with Cpap (has input Cpap) PMID:12198240; IPI with UniProtKB:P19941 PMID:17666591; IPI with Prlr (has input Prlr) PMID:20075866; 4 more
- Stat5b: enables, IPI with UniProtKB:P19941 PMID:17666591; IPI with Sac3d1 (has input Sac3d1) PMID:18838617; IPI with UniProtKB:Q8NE35 PMID:20639532; IPI with UniProtKB:Q96EY1 PMID:21106534; 2 more
- Stat6: enables, IPI with Parp14 PMID:16537510
- Stau1: enables, IPI with Casc3 (has input Casc3) PMID:12843282
- Stc2: enables, IPI with Stim1 (has input Stim1) PMID:21746875
- Steap3: enables, IPI with UniProtKB:P02786 PMID:26642240
- Stil: enables, IPI with UniProtKB:Q13526 PMID:16024801
- Stim1: enables, IPI with Stim2 PMID:11463338; IPI with Orai1 (has input Orai1) PMID:17343823; IPI with Stc2 (has input Stc2) PMID:21746875; IPI with Tmem178 PMID:26644563
- Stim2 (stromal interaction molecule 2): enables, IPI with Stim1 PMID:11463338
- Sting1: enables, IPI with Ddx41 (has input Ddx41) PMID:21892174; IPI with Ddx41 PMID:21892174; IPI with Tbk1 PMID:22000020; IPI with Ddx41 PMID:23142775; 4 more
- Stip1: enables, IPI with Hmga1 (occurs in nucleus) PMID:16870469; IPI with Rabl2 (occurs in testis; has input Rabl2) PMID:23055941
- Stk11: enables, IPI with Brsk1 PMID:17482548; IPI with Brsk2 PMID:17482548; IPI with UniProtKB:P54646 PMID:19274086; IPI with Pard3b PMID:24859006; 2 more
- Stk25: enables, IPI with Strada (has input Strada) PMID:21111240; IPI with Golga2 (has input Golga2) PMID:21111240
- Stk3: enables, IPI with Dlg5 PMID:28087714
- Stk31: enables, IPI with Piwil1 (has input Piwil1) PMID:22205278
- Stk33: enables, IPI with UniProtKB:P08670 PMID:18811945; IPI with Hpd (occurs in hepatocyte; has input Hpd) PMID:31537781
- Stk36: enables, IPI with Kif27 PMID:19305393; IPI with Spag16 PMID:19305393
- Stk38: enables, IPI with UniProtKB:Q13043 PMID:21730291; IPI with Mical1 PMID:21730291
- Stk39: enables, IPI with Slc12a1 (has input Slc12a1) PMID:12386165; IPI with Slc12a2 PMID:12386165; IPI with Slc12a6 PMID:12386165; IPI with Mapk14 PMID:14563843; 3 more
- Stk4: enables, IPI with Rassf5 (occurs in cell leading edge) PMID:16892067; IPI with Dlg5 PMID:28087714
- Stk40: enables, IPI with Rcn2 (has input Rcn2) PMID:23293024; IPI with Rcn2 PMID:20080709
- Stmn1: enables, IPI with Cdkn1b PMID:15652749; IPI with Uhmk1 PMID:7724523
- Stmn2 (stathmin-like 2): enables, IPI with Pcdhgb1 (has input Pcdhgb1) PMID:15581637
- Stmn3: enables, IPI with Syp (has input Syp) PMID:18706977
- Stmp1: enables, IPI with UniProtKB:P22695 PMID:35101990; IPI with UniProtKB:P31930 PMID:35101990; IPI with UniProtKB:Q9UDW1 PMID:35101990
- Stn1 (STN1, CST complex subunit): enables, IPI with Ctc1 PMID:19119139; IPI with Acd PMID:19648609; IPI with Acd (occurs in nucleus) PMID:19648609
- Stom: enables, IPI with UniProtKB:O35240 PMID:22850675; IPI with Stom PMID:22850675
- Stoml3: enables, IPI with Cav1 (has input Cav1) PMID:12122055; IPI with Adcy3 (has input Adcy3) PMID:12122055; IPI with Piezo2 PMID:24662763
- Ston1: enables, IPI with Tfap2a (has input Tfap2a) PMID:26437238; IPI with Vcl (has input Vcl) PMID:26437238; IPI with Cspg4 (has input Cspg4) PMID:26437238
- Ston2: enables, IPI with Syt1 (has input Syt1) PMID:14726597
- Stpg4: enables, IPI with Mettl23 PMID:28930672
- Stra6: enables, IPI with Rbp4 (has input Rbp4) PMID:23105095
- Stra6l: enables, IPI with Rbp4 (has input Rbp4) PMID:23105095
- Stra8: enables, IPI with Arid4b PMID:22674187; IPI with Meiosin PMID:32032549
- Strada: enables, IPI with Stk25 (has input Stk25) PMID:21111240
- Strap: enables, IPI with UniProtKB:P38438 PMID:9856985; IPI with UniProtKB:P80204 PMID:9856985
- Strit1: enables, IPI with Atp2a1 (has input Atp2a1) PMID:26816378; IPI with Atp2a1 PMID:26816378; IPI with Atp2a1 PMID:30299255
- Strn: enables, IPI with Cttnbp2, Strn4, Mob4 PMID:23015759
- Strn4: enables, IPI with Cttnbp2, Strn, Mob4 PMID:23015759
- Stub1: enables, IPI with UniProtKB:P07900 PMID:16307917; IPI with UniProtKB:P61088 PMID:16307917; IPI with UniProtKB:Q5S007 PMID:19196961; IPI with Hspa8 (has input Hspa8) PMID:20060297; 1 more
- Stx12: enables, IPI with Nsg1 PMID:12070131; IPI with Vps18 (has input Vps18) PMID:14668490; IPI with Tpcn1 PMID:28855648
- Stx16: enables, IPI with UniProtKB:O08700 PMID:18337752; IPI with Slc2a4 (has input Slc2a4) PMID:26629404; IPI with Trarg1 (has input Trarg1) PMID:26629404
- Stx1a: enables, IPI with Cacna1d (has input Cacna1d) PMID:10468580; IPI with Stxbp5 (has input Stxbp5) PMID:12832401; IPI with Syt8 PMID:15774481; IPI with Syt6 PMID:15774481; 22 more
- Stx1b: enables, IPI with Syt8 PMID:15774481; IPI with Syt6 PMID:15774481
- Stx2: enables, IPI with Syt8 PMID:15774481; IPI with Fer1l5 PMID:36696506; IPI with UniProtKB:Q28288 PMID:8774707
- Stx3: enables, IPI with Stxbp2 (has input Stxbp2) PMID:10469351; IPI with Snap23 (has input Snap23) PMID:18505797; IPI with Vamp3 (has input Vamp3) PMID:18505797; IPI with Vamp2 (has input Vamp2) PMID:18505797; 6 more
- Stx4a: enables, IPI with Stxbp4 (has input Stxbp4) PMID:10394363; IPI with Stxbp3 (has input Stxbp3) PMID:12297296; IPI with Stxbp3 PMID:17517664; IPI with Stxbp3 PMID:17548353; 11 more
- Stx6: enables, IPI with Vps18 (has input Vps18) PMID:14668490; IPI with UniProtKB:E1WAC8 PMID:22190682
- Stx7: enables, IPI with Entpd2 (has input Entpd2) PMID:11591653; IPI with Vps18 (has input Vps18) PMID:14668490; IPI with Tpcn1 PMID:28855648
- Stx8: enables, IPI with Tpcn1 PMID:28855648
- Stxbp1: enables, IPI with Sytl4 (has input Sytl4) PMID:12590134; IPI with PR:Q9DBZ9 (has input PR:Q9DBZ9) PMID:23791195; IPI with Stx3 (has input Stx3) PMID:7598732; IPI with UniProtKB:P31423 PMID:19822743
- Stxbp2: enables, IPI with PR:Q00262 (occurs in pancreatic acinar cell; occurs in pancreatic acinus; occurs in plasma membrane; has input PR:Q00262) PMID:18535671; IPI with Stx3 (occurs in pancreatic acinar cell; occurs in pancreatic acinus; occurs in zymogen granule membrane; has input Stx3) PMID:18535671
- Stxbp3: enables, IPI with Stx4a (has input Stx4a) PMID:12297296; IPI with Doc2b PMID:17548353; IPI with Stx4a (occurs in pancreatic acinar cell; occurs in pancreatic acinus; occurs in plasma membrane; has input Stx4a) PMID:18535671; IPI with UniProtKB:P63045 PMID:19116655; 5 more
- Stxbp4: enables, IPI with Snap23 (has input Snap23) PMID:10394363; IPI with Vamp2 (has input Vamp2) PMID:10394363; IPI with Stx4a (has input Stx4a) PMID:10394363
- Stxbp5: enables, IPI with Snap23 (has input Snap23) PMID:12832401
- Styx: enables, IPI with Carhsp1 (has input Carhsp1) PMID:11842224
- Suclg1: enables, IPI with Ypel4 (has input Ypel4) PMID:34354145
- Suds3: enables, IPI with Sin3a PMID:11909966; IPI with Sin3b PMID:11909966; IPI with Suds3 PMID:11909966; IPI with Cdk5r1 (has input Cdk5r1) PMID:15489224; 2 more
- Sufu (SUFU negative regulator of hedgehog signaling): enables, IPI with UniProtKB:P19538 PMID:11252182; IPI with UniProtKB:P23647 PMID:11252182; IPI with Sap18 (occurs in nucleus) PMID:14611647; IPI with Pias1 PMID:14611647; 15 more
- Sumf1: enables, IPI with Sgsh (has input Sgsh) PMID:15962010; IPI with Sumf2 (has input Sumf2) PMID:15962010
- Sumf2: enables, IPI with Sgsh (has input Sgsh) PMID:15962010; IPI with Ids (has input Ids) PMID:15962010; IPI with Sumf1 (has input Sumf1) PMID:15962010
- Sumo1 (small ubiquitin-like modifier 1): enables, IPI with UniProtKB:Q03267 PMID:15767674; IPI with UniProtKB:P18031 PMID:17159996; IPI with Nr2c1 PMID:17187077; IPI with Nr2c1 PMID:18682553; 4 more
- Sumo2: enables, IPI with Hint1 PMID:31088288
- Sun1: enables, IPI with Tsnax (has input Tsnax) PMID:12036294; IPI with Syne1 (has input Syne1) PMID:16079285; IPI with Lmna (has input Lmna) PMID:16380439; IPI with Emd PMID:19933576; 8 more
- Sun2: enables, IPI with Lmna (has input Lmna) PMID:16380439; IPI with Tmem201 (has input Tmem201) PMID:22349700; IPI with Tmem201 (occurs in nuclear envelope; occurs in transmembrane actin-associated (TAN) line) PMID:22349700; IPI with Irag2 PMID:29878215; 1 more
- Sun3: enables, IPI with Syne3 (has input Syne3) PMID:20711465
- Sun5 (Sad1 and UNC84 domain containing 5): enables, IPI with Dnajb13 PMID:28945193; IPI with Cntln PMID:34389728; IPI with Pmfbp1 PMID:34389728; IPI with Septin12 PMID:38870534; 2 more
- Supt6: enables, IPI with UniProtKB:P24928 PMID:17234882; IPI with UniProtKB:Q96ST2 PMID:17234882; IPI with Polr2a PMID:19141475; IPI with UniProtKB:Q96ST2 PMID:19141475; 4 more
- Surf4: enables, IPI with Kif5a PMID:21976701; IPI with Zfyve27 PMID:21976701
- Suv39h1: enables, IPI with Gfi1b PMID:16688220; IPI with Myod1 PMID:16858404; IPI with Sirt1 PMID:18004385; IPI with Mecom PMID:18619962; 3 more
- Suv39h2: enables, IPI with Per2 PMID:24413057
- Suz12: enables, IPI with Kdm5a PMID:20064375; IPI with Ezh2 (occurs in nucleus) PMID:20064375; IPI with Jarid2 PMID:20064375; IPI with Jarid2 (occurs in nucleus) PMID:20064375; 9 more
- Sv2c (synaptic vesicle glycoprotein 2c): enables, IPI with Snca PMID:28246328
- Svbp: enables, IPI with Vash1 PMID:29146868; IPI with Vash2 PMID:29146868
- Svep1: enables, IPI with Angpt1 (has input Angpt1) PMID:28179430; IPI with Angpt2 (has input Angpt2) PMID:28179430; IPI with Angpt1 PMID:28179430; IPI with Angpt2 PMID:28179430; 8 more
- Svs3a: enables, IPI with Eppin (occurs in sperm) PMID:32044375
- Svs5: enables, IPI with Eppin (occurs in sperm) PMID:32044375
- Svs6: enables, IPI with Eppin (occurs in sperm) PMID:32044375
- Swap70: enables, IPI with UniProtKB:Q61738-6 PMID:17403664
- Swi5: enables, IPI with Rad51 PMID:20976249
- Syap1: enables, IPI with Akt1 PMID:23300339
- Syce1: enables, IPI with Syce2 (has input Syce2) PMID:15944401; IPI with Sycp1 (has input Sycp1) PMID:15944401; IPI with Syce1 (has input Syce1) PMID:15944401; IPI with Syce2 PMID:15944401; 3 more
- Syce2: enables, IPI with Syce2 (has input Syce2) PMID:15944401; IPI with Sycp1 (has input Sycp1) PMID:15944401; IPI with Syce1 (has input Syce1) PMID:15944401; IPI with Sycp1 PMID:15944401; 5 more
- Syce3: enables, IPI with Syce2 PMID:21637789; IPI with Syce1 PMID:21637789; IPI with 1700028K03Rik PMID:30949703
- Sycp1: enables, IPI with Syce2 PMID:15944401; IPI with Syce1 (has input Syce1) PMID:16968740; IPI with Sycp3, Ewsr1, Rec8, Prdm9 PMID:27932493; IPI with Sycp3, Ewsr1, Prdm9 PMID:27932493; 2 more
- Sycp2: enables, IPI with Sycp3 (has input Sycp3; has input Sycp3) PMID:16717126; IPI with Tex11 (has input Tex11) PMID:18316482
- Sycp3: enables, IPI with Rec8 (has input Rec8) PMID:12759374; IPI with Smc1b (has input Smc1b) PMID:12759374; IPI with Smc3 (has input Smc3) PMID:12759374; IPI with Sycp2 (has input Sycp2) PMID:16717126; 3 more
- Syde1: enables, IPI with Stxbp1 (has input Stxbp1) PMID:23791195; IPI with Ppfia2 (has input Ppfia2) PMID:23791195
- Syk: enables, IPI with Sh2b2 (has input Sh2b2) PMID:10872802; IPI with UniProtKB:Q6QLQ4 PMID:15845454; IPI with UniProtKB:P08487 PMID:16410013; IPI with UniProtKB:Q9Z1S8 PMID:16456001; 10 more
- Syn1: enables, IPI with Prnp (has input Prnp) PMID:11571277
- Syn2: enables, IPI with Stxbp2 (occurs in pancreatic acinar cell; occurs in pancreatic acinus; occurs in plasma membrane; has input Stxbp2) PMID:18535671
- Sync: enables, IPI with Des (has input Des) PMID:11694502; IPI with UniProtKB:P15331 PMID:20587592
- Syne1: enables, IPI with Musk (has input Musk) PMID:10878022; IPI with Sun1 (has input Sun1) PMID:16079285; IPI with Eef1a1 (has input Eef1a1) PMID:21689717; IPI with UniProtKB:Q6ZMZ3 PMID:22518138; 1 more
- Syne2: enables, IPI with UniProtKB:Q9Y613 PMID:24880667; IPI with Sun2 PMID:26688217
- Syne3: enables, IPI with Dst PMID:18638474; IPI with Tor1a PMID:18827015; IPI with Sun3 (has input Sun3) PMID:20711465
- Syne4: enables, IPI with UniProtKB:O88447 PMID:19164528; IPI with UniProtKB:O88448 PMID:19164528; IPI with UniProtKB:P33176 PMID:19164528; IPI with UniProtKB:P37285 PMID:19164528; 2 more
- Syngap1: enables, IPI with Ulk1 (has input Ulk1) PMID:15014045; IPI with UniProtKB:P16056 PMID:27086544; IPI with Dlgap1 (occurs in postsynaptic density) PMID:28671696; IPI with Fam81a PMID:38452102
- Syngr2: enables, IPI with Slc2a4 (has input Slc2a4) PMID:26629404
- Syngr3 (synaptogyrin 3): enables, IPI with Syp (has input Syp) PMID:18706977; IPI with Slc6a3 PMID:19357284; IPI with Slc18a2 PMID:19357284
- Synj1: enables, IPI with Sh3gl2 (has input Sh3gl2) PMID:18093523; IPI with Amph (has input Amph) PMID:18093523
- Synj2bp: enables, IPI with Lrp2 PMID:10827173; IPI with Acvr2b (has input Acvr2b) PMID:11882656
- Synm: enables, IPI with Gfap PMID:17356066; IPI with Vim PMID:17356066; IPI with UniProtKB:A2ASS6 (occurs in sarcomere) PMID:25447537
- Synpo: enables, IPI with UniProtKB:Q8K430 (occurs in endoplasmic reticulum) PMID:37651441
- Synpo2: enables, IPI with UniProtKB:P31946 PMID:15883195; IPI with Ywhab PMID:15883195; IPI with UniProtKB:P31946 PMID:17923693; IPI with UniProtKB:Q13023 PMID:17923693; 2 more
- Synpo2l: enables, IPI with Actn2 (has input Actn2) PMID:20215401
- Syp: enables, IPI with Stmn3 (has input Stmn3) PMID:18706977; IPI with Vamp2 (has input Vamp2) PMID:18706977; IPI with Pld4 (has input Pld4) PMID:18706977; IPI with Scamp1 (has input Scamp1) PMID:18706977; 3 more
- Syt1 (synaptotagmin I): enables, IPI with Ston2 (has input Ston2) PMID:14726597; IPI with Wnk1 (has input Wnk1) PMID:15350218; IPI with UniProtKB:Q8JZZ9 PMID:15466855; IPI with UniProtKB:Q8TAC9 PMID:19234194; 3 more
- Syt10: enables, IPI with Syt3 PMID:10531343; IPI with Syt6 PMID:10531343; IPI with Syt9 PMID:10531343
- Syt11 (synaptotagmin XI): enables, IPI with UniProtKB:M0RCY2 (occurs in type B pancreatic cell) PMID:24882364; IPI with UniProtKB:P13084 (occurs in type B pancreatic cell) PMID:24882364; IPI with UniProtKB:P13383 (occurs in type B pancreatic cell) PMID:24882364; IPI with UniProtKB:P47727 (occurs in type B pancreatic cell) PMID:24882364; 13 more
- Syt14: enables, IPI with Syt16 (has input Syt16) PMID:12801916
- Syt16: enables, IPI with Syt16 (has input Syt16) PMID:12801916
- Syt2: enables, IPI with Wnk1 (has input Wnk1) PMID:15350218; IPI with Stx1a PMID:16642042; IPI with UniProtKB:P10844 PMID:17167418; IPI with UniProtKB:P10844 PMID:17185412; 2 more
- Syt3: enables, IPI with Syt10 PMID:10531343; IPI with Syt6 PMID:10531343; IPI with Syt9 PMID:10531343; IPI with Wnk1 (has input Wnk1) PMID:15350218
- Syt6: enables, IPI with Syt3 PMID:10531343; IPI with Syt10 PMID:10531343; IPI with Syt9 PMID:10531343; IPI with Syt3 PMID:20002670
- Syt7: enables, IPI with Cd63 PMID:21041449
- Syt9: enables, IPI with Syt3 PMID:10531343; IPI with Syt10 PMID:10531343; IPI with Syt6 PMID:10531343; IPI with Wnk1 (has input Wnk1) PMID:15350218
- Sytl1: enables, IPI with Rab27a (has input Rab27a) PMID:12590134; IPI with UniProtKB:Q99N80 PMID:18266782; IPI with Rab27a PMID:18266782
- Sytl2: enables, IPI with Rab27a (has input Rab27a) PMID:12590134; IPI with Rab27b PMID:16716193; IPI with Rab27a PMID:18266782; IPI with UniProtKB:Q684P5 PMID:24284068
- Sytl3: enables, IPI with Rab27a PMID:11773082; IPI with Rab27a (has input Rab27a) PMID:12590134
- Sytl4: enables, IPI with Rab8a PMID:11773082; IPI with Rab3a PMID:11773082; IPI with Rab27a PMID:11773082; IPI with Stxbp1 (has input Stxbp1) PMID:12590134; 4 more
- Sytl5: enables, IPI with Rab27a (has input Rab27a) PMID:12590134
- Syvn1: enables, IPI with Ncstn PMID:19725872; IPI with Nfe2l1 PMID:21911472; IPI with Sel1l PMID:25066055; IPI with Vpreb1a, Igll1 PMID:29907570
- T (brachyury, T-box transcription factor T): enables, IPI with Stat3 (has input Stat3) PMID:16801560; IPI with Mixl1 (occurs in nucleus) PMID:22164283
- Tab1: enables, IPI with UniProtKB:Q86Y07-1 PMID:17709393; IPI with Map3k7 PMID:19026643; IPI with Maged1 PMID:19268530; IPI with Map3k7 PMID:20813258; 1 more
- Tab2: enables, IPI with Map3k7 PMID:17158449; IPI with Map3k7 PMID:19026643; IPI with Map3k7 PMID:24270572
- Tac1: enables, IPI with Spag6l (has input Spag6l) PMID:31146259
- Tacc3: enables, IPI with Zfpm1 PMID:15234987; IPI with Ndel1 (has input Ndel1) PMID:17060449; IPI with UniProtKB:Q8R1A4 PMID:22842144
- Taco1: enables, IPI with Mrps27 (has input Mrps27) PMID:27319982; IPI with Mrpl44 (has input Mrpl44) PMID:27319982
- Tada2b: enables, IPI with Kat2a (has input Kat2a) PMID:19103755
- Tada3: enables, IPI with UniProtKB:O75478 PMID:12034840
- Taf1: enables, IPI with UniProtKB:Q15545 PMID:11592977; IPI with Taf7 PMID:11592977; IPI with Taf7l (has input Taf7l) PMID:12665565; IPI with UniProtKB:Q15545 PMID:16407123
- Taf10 (TATA-box binding protein associated factor 10): enables, IPI with Ercc1 (occurs in liver; occurs in nucleus; has input Ercc1) PMID:22323595
- Taf11: enables, IPI with Taf13 PMID:11591653; IPI with Taf13 PMID:20211142
- Taf12: enables, IPI with Kat2a (has input Kat2a) PMID:16481476; IPI with Ercc1 (occurs in liver; occurs in nucleus; has input Ercc1) PMID:22323595
- Taf13: enables, IPI with Taf11 (has input Taf11) PMID:11591653; IPI with Taf11 PMID:11591653; IPI with Taf11 PMID:20211142
- Taf1a: enables, IPI with Polr1g (has input Polr1g) PMID:15226435; IPI with Tbp (has input Tbp) PMID:9050847; IPI with Taf1b (has input Taf1b) PMID:9050847; IPI with Taf1c (has input Taf1c) PMID:9050847
